16414199-table3
Homo sapiens, Enrichr library GeneSigDB

Study: PMID:16414199
Set type: gene signatures transcribed from tables of published papers
Resource: https://pubmed.ncbi.nlm.nih.gov/22110038/

Genes (9):
- TTF1 (transcription termination factor 1)
- ANXA10 (annexin A10)
- HTR6 (5-hydroxytryptamine receptor 6)
- PGM1 (phosphoglucomutase 1)
- S1PR1 (sphingosine-1-phosphate receptor 1)
- ADA2 (adenosine deaminase 2)
- PABPC4 (poly(A) binding protein cytoplasmic 4)
- CNNM4 (cyclin and CBS domain divalent metal cation transport mediator 4)
- SH3GLB1 (SH3 domain containing GRB2 like, endophilin B1)
